Organism: Homo sapiens
Source: miRecords validated targets

Validated targets (2):
- ZEB1 (zinc finger E-box binding homeobox 1): PMID 18411277
- ZEB2 (zinc finger E-box binding homeobox 2): PMID 18411277

microRNA: mmu-miR-200a
